# Asb4 (ankyrin repeat and SOCS box-containing 4)

Organism: Mus musculus
Source: RegNetwork

Targets (3):
Zer1, Elob, Irs4
